Transcription factor: ZBTB7B (zinc finger and BTB domain containing 7B)
Species: Homo sapiens
Database: ChEA3 tissue library, fibroblast
Content: genes co-expressed with the factor in samples of this tissue

Co-expressed genes (300):
PPP1R9B FKBP8 ZSWIM8 SBF1 TAOK2 TMEM259 AP2A1 CEP170B ATXN7L3 EVI5L ZBTB4 CIC TMEM250 CDC42BPB MINK1 PKD1 DLG4 DVL1 SCAF1 PKN1 DNAJB2 SLC4A2 ZBTB22 USP20 TBKBP1
NFE2L1 SLC38A10 ZC3H7B STRN4 MLLT1 EXOC7 SUPT5H GRINA PLEKHM2 MAP7D1 SMG5 PPP1R12C THRA KDM5C MEGF8 WDTC1 GNA11 MIB2 CNOT12 KIFC2 TRAF7 PLXNB2 ABR TMEM63B GBF1
ZBTB47 USF2 TLE5 UBXN6 RAB11FIP3 GIPC1 PTPA ADD1 UPF1 CHPF2 PLXNA1 WIZ ZNF512B RP11-958N24.1 ABL1 AKT1 GRK2 BAG6 BLTP2 INPPL1 ANXA6 HDAC5 ERF ARAP1 CLPTM1
FBXL19 SBNO2 RGP1 NUMA1 GAK ARHGEF11 INTS1 FKBP10 TOM1L2 ATRN ANAPC2 PPP6R2 LAMP1 BTBD2 CSNK1G2 ZNF316 LEMD2 RAB35 ABCA2 PPP6R1 IRF2BP1 PIP4K2B PITPNM1 ZNF646 GPR107
LONP1 LZTS2 TFE3 NSMF SPTAN1 LAMB2 RABL6 TSC22D4 SDF4 MPRIP RAB11FIP5 FURIN ZNF865 NIBAN2 ORMDL3 PGAP6 AP2A2 GNB1 MGAT4B FZR1 RAPGEF1 NUCB1 PLXND1 SCYL1 MLLT6
FBRS REXO1 SH3GLB2 WDR81 CLIP2 MAST2 LRP3 EHBP1L1 ARL8A NCKAP5L SUPT6H TNRC18 MRC2 CLSTN1 MAPKAPK2 MOGS NELFB RNF40 CALM3 BAHD1 DAB2IP PI4KA NEURL4 MAPK8IP3 PIP5K1C
SCRIB TNK2 RUSF1 SENP3 AP3D1 LDB1 PNPLA6 ABHD17A PIK3R2 GDI1 SEC16A RAB5C CLCN7 TEKTIP1 RUSC2 EEF2 ESRRA CENPB CTIF ADAM15 SCAP ZNF777 GLYR1 PIEZO1 GNB2
ATP8B2 ZER1 MGRN1 RARA REPIN1 RRBP1 LLGL1 SRC FAM168B KIRREL1 ISY1-RAB43 PKD1P1 DAPK3 FSCN1 TBC1D9B POFUT2 NDST1 PWWP2B LZTR1 RPTOR ARHGEF2 SMCR8 MFN2 RP11-1212A22.1 ARFGAP1
RAI1 MAN2B1 SLC12A4 C15orf62 GPSM1 DLST BCL9L SLC39A7 RXRA MAFK ZNF598 CTSZ MMP14 ZZEF1 SEC61A1 DGCR2 BCAR1 U2AF2 SYDE1 FAM168A GNAI2 USP19 TMEM240 APP ACAP3
PEX5 DGKZ WDR82 EMILIN1 ZNF282 CHD3 ERGIC1 ZFTRAF1 RAD23B FLII SH3BP5L PHF1 TMEM129 FBXW5 MEF2D NOMO1 FAM219A CMTR1 PPP2R5B FOXO4 STK11 TESK1 BRSK1 USP35 LRP1
NACC1 ARHGEF25 SEC24C ADGRA2 ARHGAP23 CAPN15 PCNX3 KLF16 CD81 UBA1 PHRF1 TTYH3 APH1A CUEDC1 SYMPK IP6K1 CHPF MYO9B SNPH DENND5A SLC66A2 GALNT2 INF2 AGPAT3 HNRNPUL2-BSCL2
KDM2A MAFG LIMK1 MAZ LRP10 ELK1 CD99L2 SH2B1 ULK1 ZNF205 TMEM184B RING1 HIRA ZNF787 CD151 ZNF358 LASP1 CTDSP1 ADCY6 MTSS2 DVL3 PLEC GTF3C1 SND1 RXRB
